Posterolateral visual area, layer 2/3
Mus musculus, Enrichr library Allen Brain Atlas

Set type: genes expressed above or below the brain average in a brain structure
Resource: http://www.brain-map.org/

Up-regulated or higher (301):
Ubiad1, Cacng1, Lyar, Hddc3, Thbs4, Arhgap10, Bysl, Cd34, Zfp428, Ddx19a, C17ORF59, Syn1, L3mbtl3, Dclk1, Irgc, Riok1, Rars2, Galnt7, Hic1, Mindy4, Dis3l2, Zc3h10, Hoxb3, Zfp598, Arfgap3,
Cited2, Tnfrsf19, Pdzrn3, Tbpl1, Tmod4, Yme1l1, Rnase9, Pdp1, Pak5, Kif18b, Ahrr, Fibin, Csf3r, Mrpl55, Fgr, Ubl5, Osbpl10, Egr2, Frmd6, Yipf3, Pitx2, Gucy1a1, Ptx3, LOC101928220, Glyctk,
Ssr4, Fam110d, Gal3st1, Wnt10a, Taf5l, Plaur, Spag5, Sbds, Sbno1, Rptn, Rgl3, Aqp8, Rsph6a, Timm8b, Abcb6, Samd7, Trpc4ap, Egln1, Lat, Timd4, Serpinf2, Ctnnd1, Stk40, Setd4, Trim63,
Akirin1, Ccn1, Cntn3, Phka2, Spef1, Ca4, Efhd2, Birc2, Otol1, Cdt1, ZNF648, A2ml1, KIAA1244, Llgl2, Nectin3, Smyd1, Sh3bp1, Bsx, Bcl2a1a, Nfatc4, Ppm1m, Cyb561d1, Pla2g4b, Zfp652, Scn11a,
Arhgap32, Myrip, Tssk2, Cldn9, Snrnp35, Hrh2, Rbm15b, Ism1, Or9q1, Ykt6, Clec4f, Nmd3, Per2, Calhm6, Rfc5, Pik3r5, Agmat, Slc46a3, C17ORF89, Gck, Adpgk, Lasp1, Rnf214, Zbtb33, Fgf8,
Tmem86a, Ppp1r3b, Coch, Nptx2, Or52i2, Tbx4, Psmg3, Wdr33, Irs2, Tfpt, Ap1s2, Dusp9, Zfp513, Zbtb45, Esrp1, Myo1f, Casp7, Nqo1, Slc12a5, Ubtd2, Rbm22, Arnt, C19ORF60, Crybb1, Kcnh5,
Cables1, Yy1, Slc17a5, Acbd6, Ncoa2, Zmynd19, Dnase2b, Lrrc69, Marchf4, Ccdc86, Cdh12, Atxn1, Ang, Yju2, Baz1a, Rab4b, Slc9a9, Sfmbt1, Zfp609, Scnn1a, Brsk1, Rgs3, Grb7, Pcdh7, Larp1,
Tyrp1, Hspb3, Nras, Adrb1, Sec22a, Irx6, Ankrd42, Gadl1, Ptcra, Tesmin, Uncx, Slmap, Mfap3, Slc25a43, Ikzf2, Ltb, Zc3h14, Eed, Tmem138, Prag1, Lactb, Rgs14, Timm17b, Ptgs2, Il36a,
S100a9, Fuca2, Dbt, Rprd2, Ryk, Mapk4, Rgs4, ZNF334, Ing2, Prg2, Cenph, Ppp1r9b, Hdac7, Srpx, Arid1b, Wnt9a, Mixl1, Apbb3, Foxf2, Tmbim4, Afap1l1, Dio2, Prpf38a, Fos, Tmem45b,
Ifi35, Gnl3, Ift27, Ptpn6, Hhipl2, Dusp26, Aimp1, Insm2, Spats2l, Lpcat3, Tent2, Hs6st3, Tut1, Cilk1, Tnpo3, Ferd3l, Phf1, Phox2a, Hoxa3, Fadd, Ppp4r3b, Dab2ip, Hoxd12, Nr4a1, Jsrp1,
Dctn6, Wdr17, Snrnp25, Susd3, Npy1r, Sphk2, Dact2, Pim3, Fbxo41, Abl1, Hpgds, Ptn, Ccdc70, Dym, Dusp6, Jagn1, Cand2, Rragd, Spata25, Mpig6b, Tnfrsf11a, Ptgfrn, Npnt, C3ORF70, Atp6v1e2,
Alg6, Rundc3b, ZNF282, Adam17, Vgll4, Stub1, Mgat5b, Thap2, Mrps6, Dlg1, Rorb, Gtf2h4, Fst, Dnase1l1, Eda2r, Slc10a7, Cyp39a1, Gsc2, Baiap2l2, CLEC18B, Zdhhc8, Tie1, Saa1, Lox, Toe1,
Gmip

Down-regulated or lower (300):
Aamp, Acads, Acadsb, Adam11, Adamts10, Adat1, Adgrg1, Ahcy, Akap8, Aldh1a2, Aldh1l1, Als2cl, Amdhd2, Amigo2, Angptl4, Ankrd29, Ano4, Ap2a1, Ap4m1, Apof, Apool, Aqp9, Arrdc5, Asb1, Atm,
Atp10b, Atp1b3, Atp2c2, Bcat1, Bcs1l, Bend3, Bet1, Brix1, C12ORF50, C14ORF166, C14ORF37, C1galt1, C1ORF234, C20ORF141, C3ORF20, C4ORF51, C7ORF62, Ca14, Cachd1, Calr3, Caprin1, Cd5l, Cdk5r1, Cela1, Chaf1a,
Chat, Chd7, Chrna3, Clca2, Cldn12, Cldn7, Cma1, Cmklr2, Cmpk2, Cmtm5, Cmtm8, Cntn2, Copb2, Coq7, Crat, Crtc3, Cryba2, Scp2, Ctns, CYP2F1, Dapl1, Dcp1b, Dcstamp, Ddx60, Dhfr,
Dhrs7c, Dlec1, Dmrt3, Dnhd1, Dpt, Dynlt5, E4f1, Eif4enif1, Eif6, Enkur, Enpp4, Ephb1, Epm2aip1, Eppin, Eras, Espl1, Etnk1, Evi2b, Fabp5, Fads1, FAM127A, FAM90A1, Fbxl13, Fbxo28, Fbxo8,
Fgf17, Fgfr1, Fibp, Fig4, Fkbp9, Flt1, Fzd8, Get4, Gfra1, Gjc3, Gk2, Gk5, Glb1l, Glo1, Glyat, Golph3l, Gpc5, Gramd2a, Grk2, Grm6, Gsdma, Gstm4, Gsto1, Gtf2i, Haus1,
Hdgf, Hdc, Hes3, Higd1a, Hmga1, Hook3, Hspb8, Htr2c, Ier3ip1, Ift52, Il17rc, Il27ra, Il4i1, Immp2l, Impg2, Itga5, Kdm2b, KIAA0040, Klhl24, Krt5, Kyat1, Ldlr, Lingo4, Liph, Lonp2,
Lpo, Lrat, Lrrc8e, Ly6g6d, Ly75, Mapk6, Mark4, Mbtd1, Mcm8, Mepce, Mettl27, Mgam, Cblif, Miox, Morn3, Mpnd, Mrps15, Ms4a7, Mtss1, Mtss2, MZT2A, Nanp, Napepld, Nbas, Ncapg2,
Nck2, Nfatc1, Nfil3, Nlrp9b, Nodal, Npc1, Nrg4, Nrip2, Nsun4, Ntf5, Nts, Nup93, Omp, Or4k5, Or6n1, Ovca2, Paqr6, Pcbp3, Pcyt1a, Pde6h, Peli3, Pgd, Pgm1, Pi15, Pi4k2b,
Pik3r4, Pkia, Pld5, Plin3, Poc1b, Pola1, Pole3, Polr3e, Pphln1, Ppm1n, Ppp3r2, Prpsap2, Prr5l, Prss33, Prune2, Ptbp2, Pwp1, Rab13, Ralgps2, Rassf8, Rassf9, Rbbp6, Rbm4, Reep4, Retreg1,
Rftn1, Riok2, Rit1, Rnf216, Rpain, Rpl18a, Sar1b, Sav1, Sbno2, SERPINB1, Sfswap, Sfxn2, Sh3bp5, Shroom1, SIGLEC8, Slc22a12, Slc25a24, Slc25a5, Slc26a5, Slc33a2, Slc34a1, Slc35e1, Slc38a1, Spata22, Spopl,
Srebf1, Srprb, St7, Styxl1, Sulf1, Tas2r142-ps5, TAS2R60, Tasp1, Tcea3, Tcf7l1, Teddm1a, Tektl1, Tex261, Tfap4, Thnsl1, Tifa, Timcc, Tkt, Tmcc3, Tmem106c, Tmem63a, Tmem8b, Tnfsf13b, Tnfsf14, Top1mt,
Trim68, Trp53rkb, Tubb1, Tubb4a, Txnrd3, Ube2v2, Ufc1, Upk3a, Uqcrc2, Usp54, Vipr2, Vps50, Wdr46, Wdr55, Wfdc9, Zfand2a, Zfand2b, Zfhx3, Zfp182, Zfp263, Zfp30, Zfp560, Zfx, ZNF780B, Zswim5
